Transcription factor: ESR2 (estrogen receptor 2)
Species: Homo sapiens
Database: ChEA3 tissue library, endocrine glands
Content: genes co-expressed with the factor in samples of this tissue

Co-expressed genes (300):
TMEM88, UBE2L5, NPHP1, SYN3, PPP5C, HOXB8, SERPINI2, UGT3A1, CLXN, RP11-23J18.1, RP11-232D9.2, AC073464.4, GXYLT1P2, RP11-815J4.5, XTBD1P1, ENTR1P2, CCL23, HIGD1AP1, PIWIL3, ORM2, AC005019.2, NELL1, EEF1GP8, ZDHHC8BP, CCT6P2,
FBXW4P1, CSNK1A1L, ENKUR, SDHD, NPM1P33, HNRNPA1P17, AP002381.2, TLCD4-RWDD3, FFAR4, CFL1P2, ZNF710, CNOT7P1, RP11-551L14.4, CTD-2086L14.1, ACTG1P11, ACTG1P2, RBP5, RPL8P2, ANPEP, EGFL7, RPL23AP43, RP4-635E18.9, RASSF1, GRK7, AL356289.1,
FAM13C, ZIK1P1, EXOC3L2, ODCP, CLEC18A, ZNF257, BRD7P2, STX18, CYP2B7P, RP11-705C15.2, SERTAD3, TUBG2, ZNRF3, CAPN13, ZSCAN10, SLC25A19, LAX1, CTB-167G5.6, KRABD4, TMEM185A, TCP11L1, RP11-453N18.1, C1orf56, TOX3, RWDD3,
DCX, DCAF4L1, CTD-3105H18.18, AL353662.1, MRPL49, RP11-314N13.10, ZCCHC17, MCUB, CCDC62, KIF6, CLEC7A, TDRD1, PRMT2IP, ISG15, PCCB, FAM180B, SIGLEC1, LIAS, TMEM145, SLC25A38, RP5-859M6.1, ARRDC1, AC004980.9, CCS, RP11-96L14.7,
ZNF702P, WFDC1, SLC25A5P1, LA16C-431H6.6, ACVR2A, CFHR1, AC009245.3, AUNIP, GALNT13, CDKL3, ASZ1, MMS22L, NOSIP, PDRG1, INSL6, DSG3, DZIP1, ZFP42, RP11-313J2.1, ODAD1, GAPDHP71, LDHC, CATSPER2, FRG2C, ITIH1,
PDIA5, MTCO3P13, ASPA, NPM1P18, FER1L5, LRRC37A6P, AC019050.1, SLC22A9, ZNF593, B9D2, AC013474.4, GRM7, CDK2AP2, USP4, LMX1B, VENTXP4, ZNF391, KNG1, RPL35P5, IFT56, ETV2, EEF1A1P4, ANXA13, CH17-60O17.11, IGHVII-44-2D,
CHST6, CATSPERG, METTL26, GSTA3, SUCLA2, RP11-3K16.1, XTBD1, CUL1, IFT43, HNRNPA1P6, BNIP3P37, ENTR1, NIPA2, RP11-472B18.1, FGF22, XRCC1, CCM2, CPSF4, FAM9B, TSEN54, LDB1, KBTBD3, ZNF563, UBE2L6, RARS2,
CALN1, RP11-64K7.1, RAB3A, KLK2, ERAL1, MAML1, PLRG1, PNPLA3, CXXC4, VAMP5, FSD1, AC010468.1, XKR5, BCL2L15, MKRN3, ACOT2, EVA1A, PSMD10, AGBL2, RP11-506B6.7, GIMAP7, NUP54, KCNK10, GEMIN2, SIAH2,
RP11-339A7.1, PTCHD1, ZNF567, FAM74A4, IRF5, MTA3, RP11-307A17.2, SNRPF, SH2D6, RP11-244E17.1, FAM110D, AKR7L, PLA2G2C, TYRO3, RNF223, METTL6, ZCCHC4, CRIPTO3, TRPV3, CDC42EP1, BLM, FAM149B1, HLA-J, LRRC37A16P, TNFRSF13C,
CTD-2014B16.2, RP11-215A21.2, CTD-2311M21.2, PLPP7, RPIA, CD33, ZNF681, CAMTA2, C8orf44, ANKRD13C, AC025335.1, RP11-176H8.1, MAP1LC3B2, CGAS, LRRC32, LYSMD1, ARMCX1, DNAJC17, IMP4, APOBEC3A, GSTA9P, SETD6, LDHBP1, SPART, TMOD2,
DNAJC19, RPL12P4, C4orf33, EFCAB5, CMKLR2, RHBDL2, GYG2P1, SLC12A3, CCR4, AHSA1, C2CD2L, KCTD19, PLD1, RAB21, FRRS1L, MAPDA, MYL10, RP11-619A10.1, RP11-1012A1.4, MRPL19, ZNF774, RP11-33B1.1, RAB4B, NUGGC, PPM1F,
ERN2, CWF19L1, CHEK1, ASCC1, MOV10L1, NTN5, COPS4, ZNF418, HSP90AB7P, POLR3B, RP11-571F15.3, HDIP1, ARL2, FPR2, ENKD1, STEEP1, UBE3D, GTF2IP11, POMK, RP11-310N16.1, NCR1, KLHL4, RECQL4, TMEM223, MED15P9
